# positive regulation of neuron projection development

Organism: Homo sapiens
Source: Harmonizome dataset GO Biological Process Annotations 2023
Set type: biological process
Association: gene-biological process associations from curated gene annotations
Measurement: association by literature curation

Any process that increases the rate, frequency or extent of neuron projection development. Neuron projection development is the process whose specific outcome is the progression of a neuron projection over time, from its formation to the mature structure. A neuron projection is any process extending from a neural cell, such as axons or dendrites (collectively called neurites). (Gene Ontology, GO_0010976)

Genes (93):
- ALKAL1 (ALK and LTK ligand 1)
- P3H1 (prolyl 3-hydroxylase 1)
- SCARF1 (scavenger receptor class F member 1)
- CAMK1D (calcium/calmodulin dependent protein kinase ID)
- NTRK3 (neurotrophic receptor tyrosine kinase 3)
- VLDLR (very low density lipoprotein receptor)
- LTK (leukocyte receptor tyrosine kinase)
- RETREG3 (reticulophagy regulator family member 3)
- RAPGEF2 (Rap guanine nucleotide exchange factor 2)
- PACSIN1 (protein kinase C and casein kinase substrate in neurons 1)
- ROR2 (ROR family WNT receptor 2)
- LRP8 (LDL receptor related protein 8)
- SNX3 (sorting nexin 3)
- MDK (midkine)
- SERPINI1 (serpin family I member 1)
- ZNF804A (zinc finger protein 804A)
- LRRC7 (leucine rich repeat containing 7)
- TWF2 (twinfilin actin binding protein 2)
- APOE (apolipoprotein E)
- LYN (LYN proto-oncogene, Src family tyrosine kinase)
- PLXNB2 (plexin B2)
- STMN2 (stathmin 2)
- RIT2 (Ras like without CAAX 2)
- CUX2 (cut like homeobox 2)
- DBN1 (drebrin 1)
- COBL (cordon-bleu WH2 repeat protein)
- ARHGAP35 (Rho GTPase activating protein 35)
- FUT9 (fucosyltransferase 9)
- PTK6 (protein tyrosine kinase 6)
- NLGN1 (neuroligin 1)
- PLA2G3 (phospholipase A2 group III)
- PLPPR5 (phospholipid phosphatase related 5)
- CAPRIN1 (cell cycle associated protein 1)
- DPYSL3 (dihydropyrimidinase like 3)
- KIDINS220 (kinase D interacting substrate 220)
- NTRK1 (neurotrophic receptor tyrosine kinase 1)
- RAP1A (RAP1A, member of RAS oncogene family)
- ALK (ALK receptor tyrosine kinase)
- BMP5 (bone morphogenetic protein 5)
- EP300 (EP300 lysine acetyltransferase)
- SETX (senataxin)
- TUBB2B (tubulin beta 2B class IIb)
- DHX36 (DEAH-box helicase 36)
- MUSK (muscle associated receptor tyrosine kinase)
- NDRG4 (NDRG family member 4)
- ROR1 (ROR family WNT receptor 1)
- CAPRIN2 (caprin family member 2)
- ARSB (arylsulfatase B)
- RELN (reelin)
- MARK2 (microtubule affinity regulating kinase 2)
- DAB2IP (DAB2 interacting protein)
- CAMK1 (calcium/calmodulin dependent protein kinase I)
- PLK5 (polo like kinase 5 (inactive))
- PTN (pleiotrophin)
- GPRASP3 (G protein-coupled receptor associated sorting protein family member 3)
- CAMK2B (calcium/calmodulin dependent protein kinase II beta)
- GPC2 (glypican 2)
- SCARB2 (scavenger receptor class B member 2)
- FZD1 (frizzled class receptor 1)
- ZDHHC15 (zDHHC palmitoyltransferase 15)
- CBFA2T2 (CBFA2/RUNX1 partner transcriptional co-repressor 2)
- DDR1 (discoidin domain receptor tyrosine kinase 1)
- BMP7 (bone morphogenetic protein 7)
- PRKD1 (protein kinase D1)
- WNT5A (Wnt family member 5A)
- ALKAL2 (ALK and LTK ligand 2)
- TWF1 (twinfilin actin binding protein 1)
- PTK2B (protein tyrosine kinase 2 beta)
- CX3CL1 (C-X3-C motif chemokine ligand 1)
- RAPGEF1 (Rap guanine nucleotide exchange factor 1)
- TOX (thymocyte selection associated high mobility group box)
- S100A9 (S100 calcium binding protein A9)
- ATP1B2 (ATPase Na+/K+ transporting subunit beta 2)
- AVIL (advillin)
- KHDC3L (KH domain containing 3 like, subcortical maternal complex member)
- PLXNB3 (plexin B3)
- EPHA3 (EPH receptor A3)
- NTRK2 (neurotrophic receptor tyrosine kinase 2)
- PTK7 (protein tyrosine kinase 7 (inactive))
- ABL2 (ABL proto-oncogene 2, non-receptor tyrosine kinase)
- TNN (tenascin N)
- MAGI2 (membrane associated guanylate kinase, WW and PDZ domain containing 2)
- NDNF (neuron derived neurotrophic factor)
- FES (FES proto-oncogene, tyrosine kinase)
- ITGA6 (integrin subunit alpha 6)
- SCN1B (sodium voltage-gated channel beta subunit 1)
- RET (ret proto-oncogene)
- PRKCI (protein kinase C iota)
- NPTN (neuroplastin)
- BDNF (brain derived neurotrophic factor)
- DDR2 (discoidin domain receptor tyrosine kinase 2)
- TENM3 (teneurin transmembrane protein 3)
- STYXL1 (serine/threonine/tyrosine interacting like 1)

Link: http://amigo.geneontology.org/amigo/term/GO_0010976
